Organism: Homo sapiens
Source: ChEA3 tissue library, heart
Content: genes co-expressed with the factor in samples of this tissue

Co-expressed genes (300):
ZSCAN23, ZFAND1, ZNF599, ZBED8, SLC16A14, METTL14, RNF43, DAAM1, MFSD8, EIF1AX, PAPOLG, CCDC90B, SNHG33, TTC33, PRMT9, ZNF184, CEP83, GPR85, TRIM23, LNP1, TRMT10A, AGTR2, H2BC15, CDKL1, TRAF6,
EIF4A2, RP11-358L22.2, CHUK, ZNF586, CCT6B, GPATCH2, CRNKL1, KLHL11, SLU7, PEX2, ZNF887P, RPP30, H2BC6, PMS2CL, ZNF830, SLC9B1, TUBA5P, DPH6, AC004980.7, ZNF709, SPATA1, SPATA7, CSRNP3, AC104389.1, NUDT13,
UBTFL11, PIBF1, CTC-325H20.7, SPRTN, TTC32, RP11-354K4.1, RFESD, ZNF638, HSD17B7, CCDC134, RP11-705C15.2, DNAI7, RP11-628J14.1, PCNX2, UBAP2, PMS2P2, SDR42E2, AC074367.1, SYDE2, MTHFD2P1, AC004386.4, RP11-154D6.2, PMS2P7, MYNN, CHST5,
PPM1D, CTC-454I21.3, TBC1D5, RBMX, RP11-540D14.8, RANBP1, MRPS14, ZNF429, PDCD7, ZBTB10, DNAJB5P1, ASCC1, SACK1B, GSTCD, RHOXF2B, CSKMT, GBP1P1, RP11-460G11.2, TRO, DBP, CTD-2192J16.24, H2BC8, ZNF487, DDX39B, RP11-618P17.4,
HELQ, EPB42, ZNF610, RBM14-RBM4, SKIDA1, IHO1, RAD51AP2, PTPRR, SMIM11B, EMX2, DOP1A, BCLAF1, P2RY13, APPBP2, RP11-43P5.1, IL5RA, NEK8, RPL7AP64, SEMA4A, PABIR3, PPM1N, MTMR8, ZNF570, HMGN1P14, C12orf57,
KLHL35, MTERF2, COG8, ST20-MTHFS, ETV2, CCDC142, HES1, ZNF547, UST, IL1RAPL1, ITCH, HSPA13, SLC23A1, ABCB5, B9D1, C11orf65, PHOSPHO2, RPL7P9, QRICH1, PMS2P1, SLC60A2P1, ZNF197, NEMP2, CRPPA, CEP57,
FRS2, CTD-2554C21.1, RP5-1049N15.2, FAM110B, ABCG5, PPP1R3E, TBC1D23, EAPP, TMEM78, BCL2L11, CLXN, ZNF326, H2BC27P, GPR21, PSG2, CD3G, ANKRD34A, MRPL37P1, FDXACB1, TAFA2, GDF9, ACTL10, HIGD2B, ZC2HC1C, DNAJC17,
ADRB2, ZNF14, KRABD5, NAP1L5, TTC39C, SEPTIN1, SLC35G6, SFT2D3, MAPK8, CCNB3, RP11-114H7.1, AGPAT4, H4C9, ZNF235, MLF1, ESRRG, KIAA1143, MTMR12, C11orf58, NOP58, MISP, GPR35, C18orf32, TNFSF13B, ZNF230,
KDM5A, CCDC127, RP11-701H24.9, RAB33B, COA1, LMBR1, PTBP2, TAF1L, RP11-478C6.1, HNRNPA1P12, IP6K2, RP11-119H12.3, PON1, MS4A10, DKC1, N4BP2, UBTFL9, YPEL1, TGDS, PUS1, LTN1, GPBP1, ELF2, H4C11, GAS2L3,
PPP4R1L, DZIP3, U91328.2, PRR3, MTPAP, ZNF107, ELL2P1, FMR1, WBP1, MINDY4, BKGD, GAPDHP69, ZNF138, HLTF, LEKR1, LPAR6, POP4, RAB2B, RICTOR, SACK1A, IL23A, ZFP14, MORC3, MTND5P12, FBXO36,
MAGED4, MTCO3P11, CD28, PXT1, CCNK, BTBD7, BTBD8, ZNF284, CCDC163, EEF1AKMT2, EFCAB13, JMJD1C, P2RY12, SNHG32, CDPF1, NHLRC3, C19orf81, ZNF791, ZNF776, SCUBE2, RP11-677N16.1, ZNF684, AD000671.6, SMIM17, CCDC102B,
ZNF721, BET1, CYB5D2, SMAD5, DPF3, ASXL2, BARD1, ARL10, CHST8, SLFN13, FAM111B, BLTP3A, ZFYVE16, HDIP1, ZNF781, FAM76B, THUMPD1, RP11-578F21.6, RP11-688H10.1, CCAR1, GRAMD4P3, RP4-613B23.5, HMGB2, IGKV3D-15, H3C10

Transcription factor: PLAG1 (PLAG1 zinc finger)
